GO term: hair follicle development
Species: Homo sapiens
Database: Gene Ontology annotations
Description: The process whose specific outcome is the progression of the hair follicle over time, from its formation to the mature structure. A hair follicle is a tube-like opening in the epidermis where the hair shaft develops and into which the sebaceous glands open.
Identifier: GO:0001942
Parent terms: is a hair cycle process; is a animal gross anatomical part developmental process; part of skin epidermis development
Child terms with annotated genes: hair follicle morphogenesis (17); hair follicle maturation (2); hair follicle placode formation (3)
Aspect: biological process
Evidence codes: IBA biological aspect of ancestor; IDA direct assay; IEA electronic annotation; IGI genetic interaction; IMP mutant phenotype; ISS sequence or structural similarity; NAS non-traceable author statement

Genes annotated directly (9):
- ALX4 (ALX homeobox 4): involved in, IMP PMID:19692347
- APCDD1 (APC down-regulated 1): involved in, IMP PMID:20393562
- DLX3 (distal-less homeobox 3): involved in, IEA
- FZD3 (frizzled class receptor 3): involved in, IEA
- INHBA (inhibin subunit beta A): involved in, IGI with UniProtKB:Q04999 PMID:10932194
- KRT84 (keratin 84): involved in, NAS PMID:10692104
- LOC112267897 (keratin-associated protein 21-1-like): involved in, IBA
- TGFB2 (transforming growth factor beta 2): involved in, IDA PMID:10433821; ISS
- WNT10A (Wnt family member 10A): involved in, IMP PMID:17847007; IMP PMID:19559398

Genes annotated directly: involved in, ISS (4):
FOXI3, FUZ, PDGFA, SOX9

Further genes annotated to more specific terms (19):
- BCL2 (BCL2 apoptosis regulator)
- GNAS (GNAS complex locus)
- KRT25 (keratin 25)
- GLI2 (GLI family zinc finger 2)
- NSUN2 (NOP2/Sun RNA methyltransferase 2)
- KRT71 (keratin 71)
- KRT28 (keratin 28)
- HDAC1 (histone deacetylase 1)
- RHBDF2 (rhomboid 5 homolog 2)
- ATP7A (ATPase copper transporting alpha)
- KRT27 (keratin 27)
- CDH3 (cadherin 3)
- FOXE1 (forkhead box E1)
- FGFR2 (fibroblast growth factor receptor 2)
- TGM3 (transglutaminase 3)
- HDAC2 (histone deacetylase 2)
- KRT17 (keratin 17)
- DSC1 (desmocollin 1)
- PLA2G10 (phospholipase A2 group X)
